# PRPF31-related retinopathy

Organism: Homo sapiens
Source: GenCC gene-disease validity submissions

Genes (1):
- PRPF31 (pre-mRNA processing factor 31): definitive (autosomal dominant, ClinGen) PMID:11545739 PMID:12714658

Identifier: MONDO:0800395
